keratin filament binding
Sus scrofa, Gene Ontology annotations

Binding to a keratin filament, an intermediate filament composed of acidic and basic keratins (types I and II), typically expressed in epithelial cells.

Identifier: GO:1990254
Parent terms: is a intermediate filament binding
Aspect: molecular function
Evidence codes: IBA biological aspect of ancestor; IEA electronic annotation

Genes annotated directly (3):
- EPPK1 (epiplakin 1): enables, IBA
- KRT74 (keratin 74): enables, IEA
- SACK1H (scaffolding CK1 anchoring protein H): enables, IBA; IEA
